rps13
Homo sapiens, Harmonizome dataset GeneRIF Biological Term Annotations

ribosomal protein S13. Ribosomes, the organelles that catalyze protein synthesis, consist of a small 40S subunit and a large 60S subunit. Together these subunits are composed of 4 RNA species and approximately 80 structurally distinct proteins. This gene encodes a ribosomal protein that is a component of the 40S subunit. The protein belongs to the S15P family of ribosomal proteins. It is located in the cytoplasm. The protein has been shown to bind to the 5.8S rRNA in rat. The gene product of the E. coli ortholog (ribosomal protein S15) functions at early steps in ribosome assembly. This gene is co-transcribed with two U14 small nucleolar RNA genes, which are located in its third and fifth introns. As is typical for genes encoding ribosomal proteins, there are multiple processed pseudogenes of this gene dispersed through the genome. [provided by RefSeq, Jul 2008] (NCBI Entrez Gene Database, 6207)

Set type: biological term
Association: gene-biological term associations from literature-supported statements describing functions of genes
Measurement: association by literature curation

Genes (4):
- CDKN1B (cyclin dependent kinase inhibitor 1B)
- RPL23 (ribosomal protein L23)
- RPS13 (ribosomal protein S13)
- RPS16 (ribosomal protein S16)
